Transcription factor: ELF4 (E74 like ETS transcription factor 4) (part 1 of 2)
Species: Homo sapiens
Database: TFLink, small- and large-scale evidence

Targets (5658):
ZNF354B, GMPPA, MBD6, ARSK, ARFIP2, GATAD2B, WDHD1, MMP15, TREX1, BIRC2, AP3B2, KTI12, DUS3L, UPRT, TXNDC9, AQR, SF1, RPL6, PKN1, PPIE, KMO, SECISBP2L, AMPD2, VANGL1, CEP170,
MAPK8IP3, RPL17-C18orf32, SPMIP8, FEM1B, GABPA, NNMT, CFLAR, SNX30, PIK3R2, PARP6, ATF6B, FBXL18, MCM8, ECE2, NBN, ZNF654, BCDIN3D, GOLIM4, PNRC2, ABCB8, DGCR8, SYK, SMIM30, USP1, ZNF655,
TYW3, NUTM1, RPS4X, PTPN18, ERI1, RANBP10, PRSS21, ATP6AP1L, NAV2, ZFHX2, AP2B1, CCZ1, PBRM1, ZKSCAN8, LRRIQ3, SYAP1, UNC50, TCP1, ZNF589, TTC14, CISH, GOLGB1, DNAAF6, ZNF710, ASB3,
CHTF8, NPC2, IDH3B, CEP152, RDH11, TMEM128, IL23A, FAM120AOS, CLCN6, MORF4L1, SETD4, ODF2, SRPRA, BRCC3, VAC14, MED17, EIF2AK4, NXF1, PIGL, DPAGT1, SHKBP1, ITGAV, GLI4, PRR12, GSTCD,
PTMS, MARK2, MYNN, RBBP7, NDC1, RUVBL1, SRP9, TM9SF2, KIAA1586, DLST, ZBED6, SKP2, CAPN1, DHX16, PRPF38B, LETM2, LRRC8B, XPOT, ZNF25, ELP2, RIOK1, SPIN2B, NOC3L, ZNF112, LGR6,
ERVK3-1, TIGD4, IFITM2, MTNAP1, UBOX5, POLG, STX6, POC5, RBAK-RBAKDN, GPHRA, IRGQ, CCDC77, RPL9, SRSF10, POC1A, BICRAL, CHCHD3, ZDHHC4, NAA35, ATN1, SEPTIN2, KANSL3, H2AC7, CYSRT1, UBR5,
KLHL7, TMEM230, CCDC116, TUBAL3, HDAC11, EMC1, SNUPN, NCOA3, TAF11, MED21, PLSCR1, ZNF717, ZNF529, NUP42, HAUS4, HOXA3, OVCA2, SRF, EXTL2, NIFK, SMTN, ZDHHC24, SPDL1, DDX25, KLHL22,
MRPL46, DDX41, TNFAIP1, GPATCH11, BFAR, GAN, SSR3, ZNF407, TRIP6, PPCS, S100A13, SLC5A6, HYCC2, CHCHD1, CC2D1A, PHF5A, UPP2, GATC, COX10, POLR2J2, DERPC, ZNF280D, TLE5, RPL11, RPS15,
BAZ1A, PLEKHJ1, EIF6, TMEM41B, GTF3C1, ZNF837, AREL1, MAP1B, CREB3, PIP4K2B, F11R, PCNX3, CLU, STEAP3, NKRF, GEN1, PRMT3, ACAD11, ACTL8, MPLKIP, PSMA5, NUP93, GCA, TRMT1L, SHLD1,
ZHX1, PSMF1, CD19, RPL23, BANF1, URM1, TBCK, SALL2, TMEM242, UBXN4, TRUB1, JSRP1, MKNK1, NOL7, DROSHA, RCC1, MPG, PPAN, DPEP1, PLA2G6, CCR1, ZNF273, KNOP1, VPS39, SLMAP,
CROT, ASCC2, UTP6, ACBD5, APAF1, PDCD11, EDEM3, ARGLU1, UBN2, TMEM167A, TRMT2A, IRF7, XKR9, ORC1, VMA12, PRSS16, PCED1A, ADAMTSL5, GBA1, TIMM13, ARHGAP1, MRPL17, SLX4, MED6, KLHL20,
UIMC1, PARP11, LLPH, ZNF397, HYPK, SRP19, BLM, MLLT10, SENP1, TSNAX, RPLP2, VPS8, LSM2, ZNF687, TRAPPC13, LAS1L, BBS12, SLC39A9, PEX16, FEN1, ABCC3, ITGB7, STX2, PHC3, ANXA2R,
ZNF177, ING4, ERC1, PTPN12, RNF6, SEC23A, RARS1, GLUL, TXNDC17, TRIM16, TMEM60, ZNF586, TIMP1, ZNF165, MSH6, SETD9, TLR1, AHSA2P, BZW2, MIA3, IMPDH2, COX20, TMEM9B, CUL2, DDX55,
ZSWIM6, TAF10, ERAP1, DIDO1, SLC7A7, EIF4G2, ZWILCH, SETD1A, SERBP1, ARFIP1, TSG101, DNAJA3, ZNF101, CFAP20, TRAPPC2B, RAB3A, PFKM, ARPC5L, HAX1, GPHRB, CEP164, ZNF609, RALGAPB, MIS18BP1, TIMM21,
SLFN12L, ZNHIT2, UBR4, HECW1, CCNH, TASOR2, STK35, CHPF, SNRPB, CFAP52, SUDS3, RNF10, NDUFA7, LRSAM1, RELN, MRPS12, ZBTB4, PSMA1, PPP4R3A, TRIP10, ZNF221, C14orf93, AIRIM, PNISR, CANX,
ORAI3, DNAJC24, GCDH, ZBTB45, PGBD4, SLC25A26, TCEA1, KPTN, BCAS3, TAF1C, TBX18, ZBTB41, NIPSNAP1, WDR87, FBXW11, EIF2A, WDR5B, MPHOSPH9, SYS1, ADGRE3, UBAC2, ARHGAP4, CDK9, KICS2, EXO1,
SYTL3, EXOC6B, TLR6, LARP1, CCDC28A, KANTR, ARPC2, FBXL13, SP3, CCSER2, TROAP, SPATA4, RSRC1, MAGEA12, ENO3, GIT2, ZNF268, GART, ZNF808, SF3A3, EMC4, RPL29, AARSD1, NVL, TPR,
PTPN11, GTF3C6, MTFR1, CCDC9, NUP210, ZNF451, RHOA, UTP14A, RER1, GIN1, RACK1, ZNF738, BICD2, PIMREG, TEAD4, BOP1, DMXL1, UQCRQ, BAD, VCPIP1, EXOC3, CBX2, UCP2, TMEM43, TXN2,
RBBP9, NAGK, VARS2, ZNF626, RNF115, RIC8B, SLC15A4, ATP5PD, TNNI3K, MRTFA, DICER1, CREBZF, ALDH9A1, SAP30, MAGOHB, N4BP1, TVP23B, GEMIN6, KMT2B, CD226, RPS10-NUDT3, NCOA6, PNPLA6, FAM193A, EIF4E2,
RNPC3, CHST14, TMEM198, TBCE, STON2, CHEK1, PRICKLE3, STXBP2, WDR43, ZNF396, NDUFA5, ANKRA2, GTF2E1, ATP7A, TBC1D2, BRI3, CDC42BPG, DBF4B, ZNF514, MNMIP1, ICAM4, TRMT10C, ZNF726, SPRYD3, LACTB,
ZNF605, ZNF554, C16orf86, BRD2, MAGEH1, TFIP11, HM13, GATAD2A, RPS17, PMM2, DARS2, MOB1A, MMUT, TMEM50B, AMDHD2, TMEM33, PACRG, SNTB2, KNTC1, ZNF79, TDP1, GLCCI1, ADCK1, STK38L, WRAP73,
LENG1, SLC17A5, SLC45A4, ZNRD2, GABARAP, RPS9, SEC11A, SNRPF, SNAP29, SUPT7L, SF3B4, ZNF543, PIBF1, TMBIM4, CPSF2, VAMP2, FSIP1, RABGAP1L, MCCC2, MARCHF7, C1orf122, HIBCH, RABGAP1, ILF2, THAP9,
ORC3, LYSMD3, SKIC2, PBX2, MRPL35, NUDCD2, EHBP1L1, SCFD2, PRPF31, PAAF1, UBE2N, DHX30, TTC27, CSKMT, NDUFS4, TAB3, RNF13, RRAS, DDX28, NOP10, POR, TBCD, ALKBH4, ZNF490, TATDN3,
CREBRF, ANKRD11, ANAPC15, LRP10, ZNF566, PMM1, STRN, SHQ1, RTN4, FANCC, RHBDF1, H2AC6, ZNF227, DRAM2, CBFA2T2, CHAC2, SEC61B, LMBRD2, DHPS, SDHD, CMTR2, ATG101, SPAG7, CIAO3, HSPB9,
CHRNB1, SLX4IP, TMEM116, SELENOH, ZNF580, SCG3, NABP2, MAEA, GORAB, RNF121, UBL7, PSMB1, CHMP5, DHX40, NDUFA3, WDR75, ZNF140, UFD1, RAB1A, ZFYVE27, CHRNA5, ZNF304, ARIH1, TRIQK, ZNF284,
MRM2, SLC25A46, DYNLT2B, TYW5, HMGXB3, IFRD1, TMEM156, GPR158, ZCWPW2, CEP131, CRCP, PPM1D, AOPEP, ZFP69, FRAT2, FRG1, LIMS1, CCN1, SLC1A5, CFAP36, ZNF613, DET1, THOC5, RALBP1, DNAJC28,
RPL36A-HNRNPH2, TSKU, NUP133, SMARCC2, PADI1, TIMM10, PIP4K2C, MTR, SIGMAR1, NEK4, HERPUD2, PRCC, ACTR1B, NDUFV3, MBD5, CBLB, MTHFD2L, ZNF519, PSD4, CHCHD6, LTO1, ASAH1, PEX2, COG8, ZNF547,
RWDD4, G3BP1, RABAC1, ARL6, PPP1R35, NUP35, SOCS7, GPRC5A, FDFT1, INIP, TIMM22, ASXL2, PTS, MSH4, ARIH2, RPLP0, G3BP2, WWP2, LETM1, NR2F2, IGHMBP2, MPPE1, ACOX3, ELAC2, ZNF419,
GADD45B, PGS1, IMPA1, TUBA1B, CELF5, KAT7, COX5B, EMG1, GABPB1, SHPRH, HDAC4, OTUD5, CDK16, DPH2, ERCC3, EIF3H, CANT1, CYP4V2, TEPSIN, TIMM23B, MOV10, ZNF239, FCHSD1, SF3B3, KLHL28,
HNRNPC, SZRD1, DDX23, CHM, ATP2B4, C5orf63, COPS7B, CLEC16A, RALB, MAGEC1, TMEM186, DDX5, RBM25, KANSL1, ADCK5, NFIC, DCUN1D3, FASTKD4, ECHDC2, TNPO3, ZNF425, PRPF18, BLOC1S3, EXOSC4, TMEM67,
CRIPT, N4BP2L2, ITFG2, RNF187, PSMD14, GID4, BPTF, ZNF581, ETFDH, ZWINT, RTRAF, KLRG1, RPL37, ZNF565, NSMCE1, SH3BGRL3, SCRN3, RPS18, CEP44, GRPEL1, TCEANC2, HIGD2A, CLIC2, TSN, POLR3B,
GARRE1, TFCP2, SH2D6, ZNF285, MIF, SREK1IP1, MAT2B, SELENOK, FAM174A, RPGRIP1L, CDC45, POC1B, RFC3, GON7, NKAP, PPHLN1, DNAJC2, NSUN2, RPL24, ZNHIT6, TTLL9, RPS6KC1, MSMP, ZNF460, DNTTIP1,
FAM185A, ZNF486, PDZD11, ORMDL2, SERPINI1, ZDHHC6, POLR1H, TBC1D22B, RBBP5, PPIL2, SYT3, ERP29, STRADA, NTAQ1, KRR1, NGDN, ANKLE2, ELL, TSC2, RABEPK, FTSJ3, XPO6, ZZEF1, ZNF20, PPP6R3,
MRPL18, IFT46, C9, ZNF436, TTF1, LRPPRC, NFS1, SUPT16H, DYNC2I2, KCTD18, SEC16B, MED7, GATB, TMEM216, GALM, COQ5, BANP, TOM1L2, SF3B5, ATP6V1D, MORC2, EIF5A, TRMT13, CHCHD5, FANCL,
FAM8A1, EIF5B, ESCO2, TFEB, SSX3, ABCF1, COPA, HAUS8, EIF2S2, PRMT7, ARAP1, METTL2B, RPLP1, ST7L, UGGT1, CPEB4, DIPK2A, MRPL50, ELF1, HNRNPUL2-BSCL2, CLK3, PLOD3, ARL4A, TBP, ERGIC3,
MED4, RPL15, DNAAF5, ATF6, NAT10, ALKBH7, TMEM18, DALRD3, MED13, ZNF300, MUC12, USP42, TJP3, ZBTB43, CARD8, TMEM79, NECTIN2, CPNE1, ARPC1A, WDR48, UBFD1, COA1, TASP1, HEATR5B, WASHC2A,
USB1, POLR1C, LRRCC1, SULT6B1, ARID1A, PCSK6, ZDHHC16, C9orf43, PNP, METTL27, INAFM1, TBC1D7, THAP2, NOSTRIN, ZNF564, TYW1B, GFM2, CEP63, EFCAB6, TSLIG1, C1orf52, ZNF202, OAZ3, STRADB, RPS11,
HAVCR2, AKAP1, HSPA1L, POLE4, LUC7L2, CIRBP, ACAP3, EEFSEC, NDUFB6, DNAJC14, AP3S1, POMT2, PUS1, HBD, WDPCP, GPR146, NDUFS3, ZNF106, MED23, GRWD1, MRPL44, DTL, FASTK, WDR7, COPE,
VMP1, TRAPPC3, S100PBP, SDCBP, BRWD1, PSMA6, CD70, DPEP2, RPAP1, CBR4, INTS2, CRADD, SYCP2L, CEP250, C1orf159, CEP128, SQOR, NXT2, C2orf42, SMCR8, HDDC2, LNPEP, PPIL3, FUZ, MACROD1,
ANKRD54, PCGF3, PDHX, SELENON, ERMARD, CFAP298, THAP1, RAB11A, AUNIP, TMEM203, NUDT21, RPL3, GOPC, EFCAB7, ZFP36, COMMD10, DHX37, SUB1, PTGR3, CYB561D2, TOP1MT, TCIRG1, LDAH, HOMER2, IL11RA,
GLYCTK, TOMM22, PRDX3, ZNF548, BTG1, OXSM, RPS5, PDCD2, PIGF, TMEM205, CCDC97, WDR3, CNOT10, SIX4, AP2S1, MON1B, SMG1, FASTKD3, IRF2, LCOR, EHMT2, SDHAF3, ZNF862, NCEH1, TARBP2,
RHBDD1, SLC2A1, EID1, ADAT1, FBXO8, OTUD6B, GCC2, CD53, H2AX, HTRA2, LHPP, ALG11, CFAP96, MBD3L1, ICE2, SACK1G, WDR64, SPINK1, HSPA1B, VWDE, RRN3, LSM8, ZNF630, HSD17B8, RNF167,
FIZ1, TSR1, EMC9, TRIP4, FANCI, SGSM2, RAD23A, B4GALT3, HAPSTR1, RAB3D, MXI1, EFCAB14, TTC33, TUSC2, PLA2G15, GTPBP3, RPTOR, KCTD16, RRP8, GOLT1B, ZNF232, EFHC1, USP32, UTP11, NTAN1,
SCFD1, VPS51, RPN2, ZSCAN29, DCAF15, FAM76B, ANKMY1, RDH13, RPL31, EIF2B1, POLR2J, ZNF74, ODR4, OSBPL7, RPL18A, RNF38, MYL6, ETV4, TTC9C, HNRNPAB, SIRT4, ERI3, RPL7L1, EPC1, SNX4,
PEX12, UBXN2B, C8G, POLR2G, SLC26A11, DCAF13, SNAP23, VCF1, INO80, TNFAIP8, LMAN1L, FZD1, GAS2L1, HSPBAP1, ZNF57, KDM6A, FRA10AC1, MTERF3, AASDH, ARMC7, CEP95, RAP1GDS1, PPP2R1A, ACAA1, PYURF,
ZNF33B, CIRSR, FERRY3, CIAO1, DPCD, BRSK1, CCT2, AGO1, MGAT1, BRPF1, ZNF117, PHB2, DCAF6, CCNB1, RBM3, FAM90A1, NAXE, DNAI1, ZNF322, BLOC1S6, BCLAF1, CYP2E1, DCAF11, BBC3, UQCC6,
MYLIP, ZNF629, HMGB1, SRRM5, MIS12, BSG, ADARB1, ZNF674, ANAPC13, ZNF146, SLC25A10, OXA1L, CBFB, BET1, SLC27A5, ACAD10, ZBTB38, CARS2, DDX20, ACTL6A, ZNF688, CHMP1A, CCDC59, SLC30A9, NAGLU,
DOK2, MTMR2, BATF2, PHLDB1, CDCA5, MAPK7, ARB2A, HSD11B1L, POLR1A, EPN1, LMNB1, FAM227B, HSPD1, EIF3E, RARA, DXO, ATP5F1D, FKBP3, GGPS1, MTFR2, FIS1, ATG3, CCNG2, ELOC, DNAJC7,
PASK, TTF2, CATSPERD, R3HCC1L, C8B, CCT7, DNAH7, MOSPD2, SND1, TBX6, CEP57, MKKS, MAP2K1, XPC, CALR3, YBEY, CEP104, ASTE1, SNX16, ACTR3, RPRD2, MAPKAPK3, ZNF92, ZNF512, TCOF1,
CHD1, TRIM44, INTS12, IQGAP2, ZNF48, KIF2C, ERI2, PTCD1, PAFAH1B2, CDK6, SERINC5, MRPL47, IFT80, TBCCD1, DOK4, C1orf74, R3HCC1, ZNF778, LAPTM4A, ARHGAP21, TMEM147, TMF1, DBI, DCAF1, ICE1,
POLR2F, PHF13, CD2BP2, TIMM17A, MAP3K12, KLHL32, MOSPD1, TCF4, MDM2, UNK, RPS7, SPRED2, RBL1, ZNF582, ZNF513, H2BC21, MYO19, CXXC1, PPP1R3F, ARRDC3, CSMD1, SP110, DAP3, C12orf57, NEK9,
TTLL12, RAD9A, NFKB2, HNRNPF, CAPG, H2AZ1, HSPB1, SLIRP, TRAPPC6A, IER5, CRACR2A, CPSF1, POM121C, IGF1R, BROX, AKAP3, LRRC63, NFKBIL1, CCP110, IFT56, NFYC, ZNF628, EOLA1, GDF5, TAF1B,
ZNF470, HIRIP3, NEDD8, ZNF641, NT5C3A, GFI1B, PPP1R10, SPCS2, CTDNEP1, THOC6, DERL2, APLNR, RAB29, PIGB, C15orf62, MRPL53, TBC1D15, CSNK1G1, SMARCAD1, GTPBP10, ZNF444, DHX57, CCM2, CXCL8, ERV3-1,
ANP32A, MCM3AP, BAG1, BAIAP2, COMMD9, RSF1, MEN1, FGGY, CTSD, MYBL1, CD63, KIAA0586, ZNF367, ACOT8, RAB33B, UHRF2, MASTL, NOP53, TRAPPC12, MTOR, HSD17B4, POLR2A, RIMOC1, CSPP1, TMED7,
POLR2C, SDAD1, WDR27, IMMT, APPL2, PELP1, ATP5MC3, SLC25A1, EGLN2, HES1, RBM45, RIPK2, AHCYL2, LRRC8A, KIF23, TXNDC12, NAA60, PELI1, TMEM39A, HOMER1, PAXX, CTR9, COA3, TAF1D, ZCCHC7,
MTHFR, NOP58, ERLEC1, TMEM44, TOMM40, MRPL48, VPS18, VPS72, CTIF, LZIC, MTERF1, TRIAP1, PURB, FKBP1A, IGF2BP1, GMPR2, SNRNP200, ANKRD27, PYCR2, MCL1, ELAC1, TRAF7, ATR, ATM, ZNF286B,
HCLS1, DAPK3, SLC25A40, MED11, HEMK1, CTNNBL1, MBTPS2, CFL1, RBM18, LDHB, CDK1, FCGRT, ABCB7, F2RL3, ZMYND8, ZAR1L, PRIM2, NUP43, ME2, BLZF1, AMN1, GLA, ZBTB34, IFT20, COMMD5,
ACBD3, RPL32, H3-3A, KAT2A, UPF3A, EHMT1, RMP64, SLC35B4, FBXW2, PTMA, UGGT2, WDR24, ID1, NDUFV2, ROCK1, NUP160, MCM6, TMC6, ADPRS, ASH1L, TAF1, C11orf65, WASF2, RPGRIP1, PSMB4,
APOM, RNF216, FSAF1, RILP, PIGM, GTPBP4, KAT5, SPTLC2, STXBP4, APOBEC3B, SDF4, ZNF12, VTI1B, KIF20A, ZNF570, DIAPH1, SLC35A1, MINDY2, ANXA11, OSBPL8, TACC1, PEX14, PISD, SLC35B3, CPSF3,
TIMM23, NPTN, ROMO1, SRSF8, CHST2, PEX19, NCKAP5L, NR3C2, ABCA7, OPA3, TAF7, ZNF333, ZNF223, MRPS35, TRAF3IP2, TM9SF1, DHX29, AP5M1, SPACA6, TOMM40L, PTCD3, UFSP1, AKIRIN2, ADAM10, INVS,
CRTC2, POLQ, EEF2, WDR37, UBE4A, METTL17, KMT2C, NFKBIE, NHP2, LPXN, ADPRM, DPH3, BAP18, DUSP10, GSTK1, RNF215, APLF, LUC7L3, MEIS1, PTRH1, CLASRP, TPRA1, DMTF1, NCOA2, KIAA1143,
CELF3, ZC3H7A, TIPE1, DUS2, RPS24, TTK, DDX42, ETF1, HYAL2, ARHGEF11, BBS4, RNF166, SH3BGRL, FHIP2B, PGAP4, THAP6, ZNF283, MCM7, AIMP1, SLC35A4, DNAAF19, TSC22D1, CLN5, ATP5PO, RLIG1,
ZNF572, LMF2, IZUMO1, HDAC10, RBM33, CITED2, RNASET2, PTGES3, HECTD1, BRD7, GTF2H4, SIRT2, RYK, POFUT1, DRC4, ZNF550, ARHGEF6, NUDT9, PARS2, IRF2BP2, APOBEC3D, DDX24, ZNF695, YARS1, CDIPT,
CEP89, OXNAD1, RGS9BP, TMEM232, REV3L, SS18, FNTB, ELP3, EXOC2, GTF2I, PPM1B, ARPP19, SBNO2, AKAP9, PCLAF, MTREX, STOM, PRKCH, ALG10B, MEF2A, CALCOCO1, AP3D1, LMBR1L, SERTAD1, RNPS1,
RTEL1, ARID1B, SLC39A4, ECHDC1, MORN2, ASXL1, ABCC10, ESS2, SLC12A6, METTL15, COX6A1, CAP1, TUFM, CYP20A1, FBXO28, MAP4, KATNIP, INTS4, NUCLEOLIN, CNEP1R1, SNU13, TFRC, LIMA1, SAMSN1, LYAR,
PPIL4, DCTPP1, CTSC, ANKRD13D, RAD51D, RFPL4B, CCNI, ADAMTS1, IQGAP1, ZNF587B, SLFN5, EVI5L, DBF4, CIAPIN1, GSTO1, TRIM6-TRIM34, COX7C, SMARCE1, CBX3, SHC4, C5orf22, CLASP2, KRT18, RSRC2, USP47,
WBP1L, CD68, ANKRD34A, ZNF404, CDT1, SCAMP1, ASB8, ANKFY1, TEFM, SNRNP35, ATP5F1C, MYL12B, SART1, CMC1, ZNF534, CLPTM1, METTL3, IQANK1, PEX26, CIAO2A, GDAP1, ZNF16, SLC16A5, RPF2, SCAMP2,
ARHGEF1, GATAD1, DHX8, FAF1, ZNF593, RNF113A, STK11IP, EME1, MCFD2, EIF1AD, UBE2E1, ECD, ICMT, SRFBP1, METTL25B, ATP6V1C1, TTC23, CNPY2, ATG4B, C7orf25, MRPL39, ZNF813, BORA, KIF15, IGF2BP3,
RPS12, IL20RB, TEX14, SYNGAP1, POM121, UROS, TSACC, TSNAX-DISC1, MAX, PGM2, BRD9, ZNF189, NUDT6, KLF16, MTFR1L, SHB, LAMP2, IFI27L1, EXOC4, GTF3C5, TMEM254, RBM7, CA8, CEP83, ZFYVE1,
PABPC1, CZIB, MASP2, SLC39A11, SPIN3, DYNLRB2, OCIAD1, EDDM13, RNF20, LTK, DCP1A, YWHAE, FASTKD1, CCDC192, IL34, SRRM1, MRPL27, PPIG, TM9SF4, ARL14EP, DIS3, DDX60L, GDF9, STEEP1, H2BC15,
SPRED1, SPTLC1, ACTN1, F8, UBIAD1, NUP54, PICALM, GLT8D1, GOLPH3L, MICU2, RBBP4, ZNF347, ISLR2, COASY, ADAP2, C2orf92, ADAT2, CD69, CCAR1, POP5, PLEKHA8, THYN1, ZNF493, DNAH8, U2SURP,
SMC4, CHD9, DPP8, ATP2C1, LYN, WHR1, TPX2, AEN, TBC1D8B, SRCAP, MRPL43, TMEM94, KEL, MIX23, SMIM7, JMJD4, RRP7A, RBL2, H2BC12, LYPLA2, UBB, TNNI3, RETREG2, ENTREP3, MTHFS,
TRAIP, KIF4A, ZFP91-CNTF, FIG4, ZBTB6, BACH1, ZNF420, ZNF670-ZNF695, TBC1D10B, FCHO1, REXO5, CCDC142, TNFSF9, HACD3, THOC2, MKRN3, ZSWIM1, AIG1, ENKD1, SORT1, RPGR, RPS19BP1, RPL8, RNF44, DENND6B,
IFT70A, HNRNPH2, PSMC5, MNT, FOXL2, RIDA, RABGGTA, ID2, NOP14, ZNF780B, TOPBP1, MPI, RFX3, EDEM2, KAT6B, TMEM62, CPSF7, MSH3, THAP4, CCDC171, TBL3, S100Z, MCRS1, VPS26B, METTL6,
CSTPP1, ZSCAN12, TWNK, VPS53, PROS1, CYB561, AP1B1, TSSC4, SYF2, ALDOA, KDM5C, ABT1, PDCD6, SSBP1, ACTMAP, PHLDA1, ZNF169, ORC2, NKAPD1, MOCS3, VTA1, MAP2K6, SDHB, NBAS, ACAD8,
PLEC, TRIM4, PSMC1, RBCK1, TRIM56, PLCL1, PAIP2, PITHD1, PABIR2, PLK4, ACOT7, CD164, AZGP1, TEX19, SCP2, MAIP1, CARF, ZNF587, RRP9, ZNF133, RPL35, ZNF2, DHFR2, CAPZA1, MOB4,
NDUFB3, ORMDL3, TMEM161B, SLC25A14, CBFA2T3, UBE2I, CWF19L2, SPRY3, ZBTB49, TEDC1, PDE6D, ID4, DDX56, HELQ, IRAK4, CCAR2, WDR73, MITD1, MTSS1, MRPS34, PNPO, NUMA1, ANKS1A, NFKBIB, ZNF195,
SLC71A2, PEX6, ZNF138, THTPA, EIF2D, CFAP410, LBH, ZNF671, PUF60, AHSA1, BCAS2, FCRLB, SLC20A2, PDCD6IP, SDCCAG8, CCDC28A-AS1, STX18, XAB2, GRAP2, PHC2, USP20, CSNK1G3, FOXA3, UBXN1, GMEB1,
COG3, RTL8C, PRPF4, NUFIP2, DNAAF8, ADSS2, RITA1, HMMR, BORCS7-ASMT, USP21, PIGO, ZFYVE26, HMGCL, KBTBD4, ACOT13, BIVM, ATAD2, RIC8A, SLC25A19, TMX2, UBLCP1, ANKRD31, TMC4, PQBP1, SUPT5H,
FNTA, PCBP2, TSNAXIP1, RPL13, ZNF182, NXT1, GAR1, FAHD1, FARSA, STX16-NPEPL1, FAM53C, TBC1D8, SART3, MOGS, ZNF792, CLNS1A, FAM174C, WDR83, SHC1, AP1AR, CREB3L4, GNL3L, INO80E, HNRNPUL2, CYB5B,
DNAJC17, PPM1L, CLN8, CHUK, MYADM, ZNHIT1, RPL22L1, ILF3, ZNF764, ANKMY2, DOCK8, ZNF551, GSPT1, SSR1, RPS28, OXLD1, TMEM217, PPAT, GOT1, PLCB1, EXOSC9, C11orf71, PSRC1, SLC25A11, ZNF230,
DMAP1, MANBAL, GTF3C2, ATAD1, PUS10, DSCR8, COX8A, MRPL9, RNPEP, BMERB1, POLR2J3, MED24, RBM34, TAF2, ZNF75D, CALM3, RPS3A, ERICH1, MUTYH, TOMM5, TERF2, NDUFS2, H1-2, PIH1D2, SARNP,
POC1B-GALNT4, TPGS1, PSMD3, NAA40, ZSCAN25, WNT3, EML6, COQ10A, FRRS1, TMEM183A, ELOVL1, SIN3A, WDR55, EIF4ENIF1, HSPE1-MOB4, PCYT1A, CCND2, TRA2B, TNRC6B, CREB3L1, KHDC4, SLC38A9, UBA2, MRPS16, PMS2,
RCL1, SLC35E2B, ZNF681, BRWD3, COX15, CLDN12, MORN1, RAMAC, ZFPM2, CDK19, PYROXD1, ZNF714, PIM2, SGO2, AGBL5, RNASEK-C17orf49, CTC1, ERBB2, PRKRIP1, NDUFAF4, LIG4, LIN37, UTS2B, GNAI3, ZCCHC24,
NLRP11, RPN1, IFIH1, CSNK1A1, FGF7, ZNF449, RPS20, UBE2V1, SLC60A2, EEF1AKMT4, C14orf119, LY6G5B, POLD4, PRKN, PHF14, METTL23, SLC4A1AP, TMEM248, TGOLN2, NELFE, G2E3, ZNF585B, HRC, TAF1A, QPCTL,
LCMT2, SPPL2A, ACVR1, SFT2D3, UTP4, COL20A1, LRP3, ZNF181, GRK6, SOD2, CNOT4, DIP2C, ITCH, ZDHHC7, HERPUD1, LTV1, TOGARAM1, ATG7, PTPRA, SLC38A12, ARMC6, ZC3H15, APMAP, CCT4, SRGAP3,
ZNF765, TSHZ1, KPNA3, CRNKL1, ZFPL1, BRCA2, CBX5, RABL3, DCTN5, MIIP, TMED8, ZNF596, GPR137, SLC39A6, CT45A1, ACER3, SMARCD2, ATG13, ITGB4, OR51B5, TMEM238, RIMBP2, LEMD2, PPP4C, TPK1,
LETMD1, PAX6, APOBEC3F, ZCWPW1, CCDC174, NSUN3, TMED10, DDX21, TMEM223, GADD45A, GTPBP2, TMUB2, HSP90AB1, STAT1, MED18, VCF2, ITK, NTPCR, LSG1, NSUN5, ZCCHC8, ZNF761, SMIM19, ZNF121, SNAPC2,
BBS10, PSMB3, NDE1, SOX6, PDGFB, INO80B-WBP1, EEF1AKMT4-ECE2, EIF3B, EIF3A, RPL18, NBR1, CHERP, FAXDC2, WDR46, ZNF391, JOSD2, SPA17, RNASEK, MRPL51, EPB41, AURKAIP1, SLC35C1, RPS16, CLPB, JMJD6,
GRPEL2, PPP1CA, FLNA, CAPN15, MAP1LC3B, GALNT4, RABIF, WARS2, ANKRD36, SDE2, NAIF1, B3GALT6, XRRA1, ABCF2, TOMM6, C1orf174, CUL9, C6orf89, MTF2, SUCO, PCGF2, HPS1, ANAPC10, DCAF8, SESN1,
SLC39A1, MRPL28, BTBD1, OBI1, ZNF850, INTS11, INPP5B, SYNJ1, ABRAXAS2, PRMT6, SEC24C, RECQL, PIGG, USPL1, PURG, ZNF234, UBL3, IRF3, ZBTB35, BTRC, LUC7L, TP53, VILL, CDKN2C, AFF1,
MAP4K2, EIF3G, ZNF696, ZC3H13, CCDC12, DHX34, MAGED1, SDHAF1, SLC35E1, COG7, DHX38, NUDT5, FMC1, GDAP2, HSCB, OSGIN2, SLC26A2, RPL22, DESI2, NLRP6, CTDP1, MAGEB2, CEBPZOS, IFI16, NAT9,
MTCH1, PHF12, SP2, DOCK4, PGRMC1, CWC15, GALK2, TPP1, RPL39, USP19, PPP1CC, PRORP, HNRNPA0, GPR155, MKI67, IDI1, RAB18, TRAPPC9, SEPTIN9, FAM13B, UHMK1, RPS27A, KIF9, IRAK1, SNRNP25,
NUP214, C19orf81, FBXO31, GOLGA8B, SH3BP5L, CLHC1, RSL24D1, LONP2, PRKDC, RNF135, TEAD3, ISL2, TMEM179B, KMT5A, LIN7C, CDC25C, TRAK1, LMAN2, PLEKHG2, TLCD1, AZIN1, ZBTB17, C22orf46P, PAX8, ZNF646,
RHD, RRAGA, CDK7, AIFM2, FOXP1, SLF1, TRIM59, WDR1, LEKR1, BABAM1, DPY30, COPB2, ZNF317, ETFBKMT, CLCN3, MKNK2, RALGAPA2, EXD2, FBXL12, PRPF6, NIF3L1, SETMAR, PIP4P2, ARHGAP5, UCHL5,
TTC39A, SPRING, GDI2, MRPL42, HACD2, ZKSCAN5, MRPL16, NOP56, MICOS10, CDK11B, MTMR9, WDR36, ZNF81, TBX20, RBM10, HSBP1, CLTC, ZNF585A, LSR, ELK3, ATG4A, ZNF787, CCDC159, GID8, DSCR4,
RBM26, ANAPC2, EXOSC5, CFAP418, POP4, UTP18, YRDC, SERINC1, CCDC146, HEXIM2, ZNF724, GFOD2, GNL3, INTS7, SMIM26, APOBR, CNDP2, B3GALNT2, SGTA, YARS2, PANK1, RBM5, TTC31, ZNF28, ATP6V0B,
FCF1, MRPS11, HACL1, ATP23, SEPTIN8, KIF11, MAT2A, EGR3, FLCN, CDC42SE1, IKBKB, SET, IFNAR1, CUL3, ATP6V1G2, KIF5C, RAD50, CLSPN, LYRM2, RAB3GAP1, SPAST, ZSWIM9, SIRT6, ZNF468, OS9,
GOSR1, AP1M1, RBM42, RRS1, RINT1, TACC3, SLTM, CAND1, ELP5, SLC9B1, JMJD8, PGK1, MBD2, NUCB1, IQCK, PLS1, PRP4K, RLIM, CNTROB, JPT1, AGAP3, IP6K2, ZNF274, GINS4, PPP1R11,
LSM5, GRB2, MYCBP, EIF3M, PPP1R7, ERCC6L2, TRNAU1AP, FLVCR1, EXOC5, TRPV2, HUS1, CDC6, TM2D1, RNF26, SKIC3, C9orf78, CWF19L1, USP11, TEX22, LAMTOR2, DCPH1, PPP1R3D, CHEK2, CCDC66, HOXB3,
RPS2, ALKBH8, GRN, CNTD1, PTK2B, COX16, CTSA, ACOX1, SSRP1, ATF4, EIF3L, RFC4, ZNF418, ACTR8, IL18RAP, DHFR, UVRAG, NCBP2, KPNA4, ZNF649, UBXN2A, MFAP1, POLR1G, ZNF222, DUSP12,
LSM10, PAXBP1, ANKRD24, HSP90AA1, SCAND3, ZFYVE19, HIF1AN, RPL4, C6orf120, TAB2, SLC7A6OS, SUPT4H1, TXN, DZANK1, PTDSS1, ZC3H10, MED12, GAPVD1, TRIM38, KHNYN, ZSWIM3, SIKE1, TSC1, OGFOD1, BRME1,
MDM4, WASF1, PSMD2, ARMH4, MRPS23, HMGN1, IRF2BP1, RPS10, RAB5A, SLC2A9, BRIX1, TAOK3, VPS52, PHF23, TIMMDC1, COMMD1, ZNF836, MRPS22, OSBPL9, ATP6V0A1, HIGD1A, ZNF441, DERL1, PLGRKT, NOP16,
PHB1, AQP10, UQCRH, GUSB, PUS7L, ZCCHC9, CDIN1, TRIM58, TSGA10, CENPC, CGGBP1, SYP, PFDN5, CEP41, FOXL2NB, CCDC121, SENP2, SLC36A1, INCENP, METTL25, MTMR4, B3GAT3, FBXL9P, PARK7, OXSR1,
FBXW7, ANGPTL4, BRAF, GPR21, SIRAL2, DNAJB4, TIMM29, GHITM, TIMM17B, GAB1, SLC35A5, PFKP, AKAP11, SETDB1, BORCS7, C11orf98, UBAP2L, PRAME, LPIN3, FNDC3A, TFAM, MIGA1, PROSER1, MRPL11, DBNL,
ATP6V0D1, ZNF319, DNAAF9, ALG14, NOP2, FAM193B, NUTF2, MIMS1, ZKSCAN2, RHEB, YIPF7, SLC25A3, LZTR1, ITM2A, CABLES2, GSTZ1, LEPROT, CTTN, C12orf43, C19orf53, DAND5, ATF3, OSCAR, C22orf23, PSME3,
TBC1D17, PEX13, ECH1, SH2D3A, MICOS13, FBXO48, AMD1, KLHL24, CDK11A, DYNC1LI1, ING1, ELMOD2, RPF1, ASAH2B, ARCN1, RPL36AL, DEDD2, RMDN1, KIAA0753, PDSS1, TELO2, LYRM1, APLP2, ZDHHC12, POLR2K,
SPCS1, COPZ1, NSA2, TCP11L2, NDUFA9, RPL36, SNRPB2, TNFRSF1A, RWDD2B, ZNF155, INTS6, CDC23, ZNF621, NUP153, AATF, EMC3, FBXL17, STARD7, ESCO1, POLI, NCLN, UCKL1, RMDN3, NDUFB9, SRSF5,
DAB1, SPG7, RPL26L1, FBXO25, MIEF1, APIP, WDR12, MDP1, WFDC3, TOB1, IFT43, ZRANB3, AQP7, SLC38A6, ARPC4-TTLL3, PPP1R12B, ACSF3, HS1BP3, PCF11, LAMTOR3, ZNF730, MTRR, SMG5, TTC23L, TMEM91,
MYL6B, ATG4C, NCKAP1L, SLC66A3, AIMP2, CARNMT1, CCZ1B, SDSL, ZFP91, CDK5RAP2, FHL3, ZBTB37, MCM5, RPE, SLC29A2, DPP3, UQCRC2, FAM219A, CRK, ESR2, UBC, SNX12, PDCL3, CSRNP2, MCMBP,
HBG2, ARRB1, ZBTB11, ARMCX5, NDUFB7, ANKHD1-EIF4EBP3, GNG5, NIP7, UQCC4, GRK4, ZNF800, ZNF100, NDC80, SP100, ATP6V1E1, TIGD1, ZSCAN9, TAFAZZIN, YAE1, TPM4, VWA5A, TANGO6, MAPDA, CCNL1, DHX36,
SPNS1, GNPAT, SUMF1, CRAMP1, SRRT, CSNK1G2, TSPAN8, PPP6C, SEH1L, UBA52, ZSCAN21, ISY1, PLK1, ZC3HAV1, RFWD3, MDH1, PC, MRRF, RBM8A, LDHD, CREBBP, AGL, ELMO1, YPEL3, ZNF658,
DEDD, DNAJC12, GAK, ARL15, ANKRD13C-DT, HLA-DMB, STAC3, NELFA, PPCDC, BIRC3, LIG1, AIFM1, RPL36A, SNX14, SLC38A7, PAN2, NBPF12, RAD52, IFT74, GPATCH4, STK16, TEX2, PLAA, CAGE1, RETSAT,
NPAT, SRP54, COL9A3, ZNF331, ERLIN2, QSER1, CYLD, LINC02961, VPS33A, TAF8, CNOT1, SNX3, BOD1L1, IDH3A, SENP7, CKAP5, POLR3GL, FOSB, CPAP, SCAMP3, TSFM, ABHD17B, TMEM161A, SNRPA1, ETFB
